Organism: Bos taurus
Source: Gene Ontology annotations
Aspect: molecular function
Evidence codes: IBA biological aspect of ancestor; IEA electronic annotation

Genes annotated directly (3):
- TOP1 (DNA topoisomerase I): enables, IEA
- TOP3B (DNA topoisomerase III beta): enables, IEA; IBA
- TOP3A (DNA topoisomerase III alpha): enables, IEA

GO term: DNA topoisomerase type I (single strand cut, ATP-independent) activity
Catalysis of a DNA topological transformation by transiently cleaving one DNA strand at a time to allow passage of another strand; changes the linking number by +1 per catalytic cycle.
Identifier: GO:0003917
Synonyms: type I DNA topoisomerase activity; type I topoisomerase activity
Parent terms: is a DNA topoisomerase activity
